Organism: Homo sapiens
Source: ChEA3 tissue library, pancreas
Content: genes co-expressed with the factor in samples of this tissue

Co-expressed genes (300):
SLFN14, PTCRA, MPIG6B, LY6G6E, PADI4, GP9, GGTA1P, ACRBP, CMTM5, CD226, ITGA2B, P2RY12, TRIM58, ALOX12, PRKAR2B, TUBB1, RUFY1, TREML1, LGALS12, CLEC1B, TUBA8, GFI1B, GP1BB, NRGN, XXBAC-BPG32J3.20,
RGS6, RP3-370M22.8, AKAP19, PF4, MCEMP1, LANCL3, MTURN, ANKRD55, STON2, NFE2, GRAP2, PKHD1L1, TRBV28, DDX11L9, F13A1, GP1BA, BIN2, RGS10, ARHGAP6, H2AC6, NEXN, STON1-GTF2A1L, ITGB3, MAX, RP11-142C4.5,
PCYT1B, BEND2, CAVIN2, RGS18, APLF, SPX, RAB37, CXCR2P1, FCER1G, ANO2, SH3BGRL2, COL24A1, FRMD3, PIP4K2A, CCL5, H3C10, XK, PPBPP2, DAPP1, MORC1, OR2W3, WIPF1, SPIC, GMPR, PRKCB,
EHD3, MED12L, SCLT1, ANGPT1, LY6G6F, DNM3, GNG11, HACD4, QTMAN, GP5, PSTPIP2, RP11-1180F24.1, KIF2A, PPBP, FAM30B, RAP1B, EGF, CTSW, CD96, KLHDC1, CD40LG, BTK, CLK3P2, CABP5, GNG8,
MFAP3L, CD36, TMEM140, SEMA4D, RAB8A, GP6, FLI1, FYB1, MPP1, MMD, HBQ1, CLEC2L, NT5C3A, SH3BGRL, PTGS1, CLEC12A, GASK1A, MBNL1, CLEC4D, LIMS1, CMTM2, PTP4A2P2, CFAP161, SBSPON, RRM2P3,
SNAP23, MPL, ASS1P1, ZNF438, CST7, MARCHF2, RP11-17M15.2, ENKUR, TRBV7-5, ADGRE1, CNST, SEC14L5, TLK1, CTD-3092A11.3, PLEK, PDE5A, CASP5, CPNE5, SLA2, ACER2, GCSAML, CCDC175, JAK2, FAXDC2, GLCE,
TM6SF1, SLC9A9, TNNC2, TRPC6, BANK1, VEPH1, DDX11L10, MAP3K7CL, PTPRJ, OST4, XXBAC-BPG541D20.6, DOK2, MORC3, WDR44, RNASE2, GPR55, ELOVL7, PRKCQ, CCDC92, ARHGAP18, ACCSL, ARHGDIB, EFHC2, LYL1, TASL,
TLR5, MYL4, TRGC2, RP11-206L10.8, RP11-632K20.7, KCNA3, EFCAB13, TREML4, RHAG, DADB-110M10.7, XXBAC-BPG32J3.19, TRBV7-4, IRAG2, TIPE2, PTPN12, METTL21EP, SEPTIN6, CD244, PLEKHA8P1, P2RX1, MEF2C, SAXO6, AC093642.5, AP000705.8, STAP1,
DMC1, SELP, BBOF1, GNAZ, MYCT1, SIAH2, SPDYC, AOAH, SAMD14, RP11-142C4.4, BTNL10P, KLF1, CD28, CELF2, FAM30C, UBE2Q2, GAB3, MCUR1, ZCCHC17, KLRB1, LGALSL, XXBAC-BCX360G3.2, XXBAC-BPG554J19.2, FAM13B, AKR1C5P,
FLACC1, GPC5, CTD-2547E10.6, TLN1, STX11, TGFB1, IPCEF1, ABCC4, AC004076.9, TRIM40, UIMC1, NT5M, KIF28P, ARHGAP10, UBASH3A, NAT8B, DAB2, ATP8B4, SUSD1, MPEG1, TRPC2, PIK3CG, TRAPPC3L, GIPC3, RABGAP1L,
TRIM10, PYHIN1, TBC1D31, H2BC7, CALHM6, PCMTD1, ZEB2, DYTN, P2RY13, H2BC9, PLAAT1, SLAMF1, LSMEM1, FGL2, SIGLEC9, AVPR1A, BUD13P1, RSU1, AP1S2, LYN, RASA3, CD300E, SH2D1A, MEFV, PGRMC1,
CD300LB, MCTP1, CD84, ANKRD28, STK4, ABLIM3, GMFG, GIMAP8, TMSB4XP1, SNX20, C1orf162, CCDC7, FCN1, OSBP2, H2BC15, PVALB, SAMSN1, ACVR2A, PLA2G12A, GIMAP2, TMEM71, NAP1L1, TFEC, CETP, SPTA1

Transcription factor: TAL1 (TAL bHLH transcription factor 1, erythroid differentiation factor)
